Organism: Homo sapiens
Source: Rat Genome Database disease ontology annotations
Evidence codes: EXP inferred from experiment; IAGP association of genotype and phenotype; ISS sequence or structural similarity

Genes annotated directly (5):
- CREBBP (CREB binding lysine acetyltransferase): IAGP from ClinVar PMID:25741868
- DNAH5 (dynein axonemal heavy chain 5): EXP from CTD; IAGP from ClinVar; IAGP from OMIM; 14 more
- DNAH7 (dynein axonemal heavy chain 7): IAGP from ClinVar PMID:25741868
- GIPC3 (GIPC PDZ domain containing family member 3): IAGP from ClinVar PMID:25741868
- LOC107457585: IAGP from ClinVar PMID:28492532

Genes annotated directly: IAGP from ClinVar (5):
- NFKB1 (nuclear factor kappa B subunit 1)
- MPEG1 (macrophage expressed 1)
- CCDC40 (coiled-coil domain 40 molecular ruler complex subunit)
- MCIDAS (multiciliate differentiation and DNA synthesis associated cell cycle protein)
- GAS2L2 (growth arrest specific 2 like 2)

Disease: primary ciliary dyskinesia 3
A primary ciliary dyskinesia that is characterized by autosomal recessive inheritance with outer dynein arm defect, ciliary akinesia and variable occurence of situs inversus and has material basis in homozygous or compound heterozygous mutation in the DNAH5 gene on chromosome 5p15.
Identifier: DOID:0110599
Synonyms: CILD3; DNAH5-RELATED CONDITION; primary ciliary dyskinesia 3, with or without situs inversus
Parent terms: is a primary ciliary dyskinesia
